# C-type glycerophospholipase activity

Organism: Candida tropicalis MYA-3404
Source: Gene Ontology annotations
Aspect: molecular function
Evidence codes: IEA electronic annotation

A glycerophospholipase activity that cleaves the first phosphodiester bond between the phosphate and glycerol, producing a mono- or a diacylglycerol, depending on whether the substrate is a lysoglycerophospholipid or a glycerophospholipid.

Genes annotated directly (1):
- PLC1 (phosphatidylinositol phospholipase C): enables, IEA

Further genes annotated to more specific terms (1):
- PLC2 (Plc2p)

Identifier: GO:0004629
Synonyms: C-type phospholipase activity; phospholipase C activity
Parent terms: is a glycerophospholipase activity; is a phosphoric diester hydrolase activity
Child terms with annotated genes: phosphatidylinositol-4,5-bisphosphate phospholipase C activity (2)
